Organism: Bos taurus
Source: Gene Ontology annotations
Aspect: molecular function
Evidence codes: IBA biological aspect of ancestor; IEA electronic annotation; ISS sequence or structural similarity; NAS non-traceable author statement

Genes annotated directly (3):
- ACTN1 (actinin alpha 1): enables, NAS PMID:153745
- LAMTOR1: enables, ISS
- RRAGA (Ras related GTP binding A): enables, ISS

Genes annotated directly: enables, IBA (18):
A0A3Q1LIG6, ACBD3, TP53INP1, VAPA, NHERF2, GET1, SEC16A, TP53INP2, ATG16L1, ATG2A, VAPB, PDZK1, SEC16B, AMER1, SUN3, AMER3, NHERF1, LAMTOR2

Genes annotated directly: enables, IBA; IEA (5):
PPP1R9B SIT1 ATG14 ALG14 CIB1

Genes annotated directly: enables, IEA (11):
- AKAP10 (A-kinase anchoring protein 10)
- CD53 (CD53 molecule)
- GPR179 (G protein-coupled receptor 179)
- HRAS (HRas proto-oncogene, GTPase)
- MYH9 (myosin heavy chain 9)
- NUP153 (nucleoporin 153)
- PALM (paralemmin)
- PAQR3 (progestin and adipoQ receptor family member 3)
- PEX26 (peroxisomal biogenesis factor 26)
- RAPSN (receptor associated protein of the synapse)
- UQCC4 (ubiquinol-cytochrome c reductase complex assembly factor 4)

Further genes annotated to more specific terms (7):
ACTR1B AKAP6 DCTN2 JUP SUN2 SYNE2 SYNE3

GO term: protein-membrane adaptor activity
The binding activity of a molecule that brings together a protein or a protein complex with a membrane, either via membrane lipid binding or by interacting with a membrane protein, to establish or maintain the localization of the protein, protein complex or organelle.
Identifier: GO:0043495
Synonyms: protein membrane adaptor; protein membrane adaptor activity
Parent terms: is a protein-macromolecule adaptor activity
Child terms with annotated genes: cytoskeletal protein-membrane anchor activity (4); cytoskeleton-nuclear membrane anchor activity (4)
